GO term: lysophospholipid transport
Species: Gallus gallus
Database: Gene Ontology annotations
Description: The directed movement of phospholipids into, out of or within a cell, or between cells, by means of some agent such as a transporter or pore. A lysophospholipid is a phospholipid that lacks one of its fatty acyl chains; it is an intermediate formed during digestion of dietary and biliary phospholipids.
Identifier: GO:0051977
Parent terms: is a phospholipid transport; is a carbohydrate derivative transport
Child terms with annotated genes: lysophospholipid translocation (1)
Aspect: biological process
Evidence codes: IEA electronic annotation

Genes annotated directly (1):
- MFSD2A (major facilitator superfamily domain containing 2A): involved in, IEA
